GO term: fatty acid metabolic process
Species: Pseudomonas aeruginosa PAO1
Database: Gene Ontology annotations
Description: The chemical reactions and pathways involving fatty acids, aliphatic monocarboxylic acids liberated from naturally occurring fats and oils by hydrolysis.
Identifier: GO:0006631
Synonyms: fatty acid metabolism
Parent terms: is a lipid metabolic process; is a monocarboxylic acid metabolic process
Child terms with annotated genes: long-chain fatty acid metabolic process (6); fatty acid biosynthetic process (45); fatty acid catabolic process (55); lipoate metabolic process (2); fatty acid oxidation (40); unsaturated fatty acid metabolic process (2); short-chain fatty acid metabolic process (8)
Aspect: biological process
Evidence codes: IBA biological aspect of ancestor; IDA direct assay; IEA electronic annotation

Genes annotated directly (1):
- fadD1 (long-chain-fatty-acid--CoA ligase): involved in, IDA PMID:21042406; IBA

Genes annotated directly: involved in, IEA (8):
PA5188, PA3590, PA1169, PA1737, cdhA, fadB, fadA, PA1628

Genes annotated directly: involved in, IBA (4):
plsB, fadD2, ambE, PA2557

Further genes annotated to more specific terms (95):
PA3427, PA0449, PA2325, mdcD, alg44, PA2815, PA4098, pqsC, accA, PA1869, PA1022, PA0845, fabB, PA5174, PA2324, PA4015, prpB, PA1400, PA2950, PA5436, PA3589, PA4788, tesB, PA1748, fabH,
PA0745, PA1240, PA3591, PA1629, PA4995, PA0493, acnA, atuH, PA2346, fabD, accD, PA4286, lipA, PA2767, plsX, PA4980, speA, fabA, PA1631, atuD, PA4872, PA1187, PA4148, PA2347, fabI,
PA4162, pcaF, PA3741, accB, fabZ, prpC, PA2330, acpP, acnB, PA5524, PA3286, PA2871, PA2918, PA4353, PA1018, PA1535, PA3454, PA4435, PA5400, PA0793, PA0494, pqsD, PA2550, PA2940, PA0879,
prpD, PA0794, fabF2, PA1827, accC, PA4994, fabG, PA3302, mdcC, PA2841, fabF1, PA5521, xylL, PA1821, etfA, PA3334, gcdH, PA0214, PA5371, PA1023
